abnormal actin cable organization
Schizosaccharomyces pombe, PomBase single-locus phenotype annotations

A cellular process phenotype observed in the vegetative growth phase of the life cycle in which actin cable organization is abnormal. The process normally results in the assembly, arrangement of constituent parts, or disassembly of an actin cable. Actin cables are parallel actin filament bundles nucleated by formin, and are the most common form of actin filament bundles found in yeasts.

Identifier: FYPO:0002030
Synonyms: abnormal actin cable organisation during vegetative growth; abnormal actin cable organization during vegetative growth; abnormal formin-nucleated actin cable organization during vegetative growth
Parent terms: is a abnormal actin cytoskeleton organization during vegetative growth; is a abnormal cellular component assembly during vegetative growth
Child terms with annotated genes: abnormal actin cable organization during mitosis (2); abnormal actin cable distribution (2); abolished actin cable assembly (1)

Genes whose perturbation gives this phenotype (2):
- acp2 (F-actin-capping protein beta subunit acp2): acp2delta (deletion, microscopy) PMID:31495586
- myo52 (myosin type V): myo52delta (deletion, microscopy) PMID:23051734

Further genes annotated to more specific terms (4):
cdc4, cdc12, rng2, myo51
